calcium, potassium:sodium antiporter activity
Sus scrofa, Gene Ontology annotations

Enables the transfer of a solute or solutes from one side of a membrane to the other according to the reaction: Ca2+(in) + K+(in) + Na+(out) = Ca2+(out) + K+(out) + Na+(in).

Identifier: GO:0008273
Parent terms: is a calcium:sodium antiporter activity; is a solute:potassium antiporter activity
Aspect: molecular function
Evidence codes: IBA biological aspect of ancestor; IEA electronic annotation

Genes annotated directly (1):
- SLC24A1 (solute carrier family 24 member 1): enables, IEA; IBA

Genes annotated directly: enables, IBA; IEA (4):
- SLC24A4 (solute carrier family 24 member 4)
- SLC24A2 (solute carrier family 24 member 2)
- SLC24A3 (solute carrier family 24 member 3)
- SLC24A5 (solute carrier family 24 member 5)
